Set: PMC2862089__F1
Species: Homo sapiens
Database: Harmonizome dataset PFOCR Pathway Figure Associations 2024
Description: Signal transduction pathways and crosstalk activated by insulin/IGF-1 receptor and GPCR systems (Pathway Figure Optical Character Recognition, )
Study: PMC2862089
Link: https://pfocr.wikipathways.org/figures/PMC2862089__F1.html
Set type: pathway
Association: protein-pathway associations extracted from figures in published literature
Measurement: association by literature curation

Genes (10):
- C5 (complement C5)
- IRS1 (insulin receptor substrate 1)
- IRS2 (insulin receptor substrate 2)
- MTOR (mechanistic target of rapamycin kinase)
- PDK1 (pyruvate dehydrogenase kinase 1)
- RHEB (Ras homolog, mTORC1 binding)
- RICTOR (RPTOR independent companion of MTOR complex 2)
- RIN1 (Ras and Rab interactor 1)
- TSC1 (TSC complex subunit 1)
- TSC2 (TSC complex subunit 2)
